# SPIC (Spi-C transcription factor)

Organism: Homo sapiens
Source: ChEA3 tissue library, prostate
Content: genes co-expressed with the factor in samples of this tissue

Co-expressed genes (300):
CHPT1, SMKR1, RPL22L1, CCDC177, MESP2, TAFA4, WNT10B, GABRA5, RFC3, PBK, CSAG1, SYCE2, C1QBP, RUVBL1, TOMM22, NDUFB10, NEIL2, FIGNL1, XPOT, DUSP9, DHFR, RMI1, ASNSP1, HLTF, MAGEA6,
PNPO, DLAT, NUDT19, CMBL, RSPH14, UBE2T, GTF3A, ALKBH2, PRKACB, SEPHS1, PRPS1, ZNF511, FAM216A, CNOT7, MBLAC2, LMNB1, CSAG3, CHCHD10, MRPL3, ABCD1, ARHGEF26, CKMT1B, GAMT, GSC, MRPS27,
UQCRFS1, SLC25A11, TMEM97, LRFN2, CBX3, GTF2A1, DSCC1, MAGEA3, SFXN1, FGF21, COPS3, PTGFR, YARS2, LYSMD2, DLL3, FOXRED2, MRPL16, TSFM, RDM1, ZAR1L, FANCF, COX5A, PAX1, PFKM, MAGEA2,
TIMELESS, SMIM45, MRPL37, MTCH2, NLGN1, SLC25A10, MRPL51, FAM81A, TRUB1, AADAT, PODXL2, PDX1, MAGEA1, DHX36, EID1, ISOC2, RCC1, NAP1L1, SCML2, TMEM106C, PIGW, ZNF232, ALOX15, RP11-564D11.3, MAGEA2B,
ISCA1P1, CENPU, ALDH1B1, UMPS, ZP3, NDN, AIMP2, IFNL3P1, CKMT1A, MRPL57, XPO7, PDSS1, RP11-697E2.12, RTN4RL2, MAK16, NUDT8, TXNL4A, RPSA, GINS1, DNAJC22, AIF1L, SLC7A1, HNRNPF, DLD, MAGEF1,
LSM4, SKA3, ZIC5, AP1S1, LRRC58, GSR, MRPL45, F12, ALDH18A1, NXF2B, MAGEA12, DDT, LIN7A, THNSL1, ECHS1, PNMA6A, PARVB, WNT8B, NALF2, MRPL40, STXBP5L, YWHAE, TBCA, CCNB1, MLX,
CACYBP, HSPD1, AGK, ZNF287, AMHR2, CCDC117, ELAVL1, PYCR1, RASSF3, PARPBP, BLMH, ATP5F1C, PRMT6, PTGES3, FRAT2, ABCB6, MARS2, MRS2, EIF2A, EPOP, HSPE1, SHMT1, POLD2, GCAT, MRPL17,
MCAT, FH, ETV2, ENOPH1, MRPS33, SPG21, ADCK2, APEX2, CENPH, AIFM1, PNMA3, XAGE1B, MRPL47, CS, SLC25A15, KCNE2, VAX1, RSL24D1, TTYH2, IL17D, PDHX, ZDHHC20, PMPCB, RPL4, RP5-1028K7.3,
PCCB, ACY1, NLGN4X, TTLL12, RP11-296A16.1, PIK3CB, UBE3C, ATIC, MPP2, TUBB8B, ATP4B, PTPMT1, NUSAP1, HSPH1, EN2, SSX2IP, HMMR, CLGN, ATP5MF, B3GLCT, MDH2, LGI2, SLC27A2, XAGE1A, CDC6,
SLC43A1, CISD3, FARSB, ABCC6P2, FANCI, NIPSNAP1, PUS3, GNG5, CSAG4, TCP1, LEO1, ETFA, WSB2, DBF4, TLCD1, FUOM, PIERCE1, DBT, COQ5, GGCT, NACA, GMPS, MLST8, NOLC1, KLHL35,
FZD9, NT5M, PCYOX1L, GCH1, PHTF2, LRRC8D, HTR3A, IFT56, MRPS35, LDHB, LHX2, ATP5F1B, PHGDH, COL26A1, PEX5, RPA1, HPR, TUBA3E, YIF1B, EIF4A1, RNASEH2A, RAB3A, YWHAG, DCLRE1A, SNRPD3,
RAD51AP1, LRFN1, SEPTIN3, FNDC10, RGS9BP, HMBS, TBCCD1, IPO8, MRPS16, PSPH, NDUFAB1, ABCB7, PTER, HMGB1, EDA, NUDT16L2P, MAJIN, OIP5, FAM86JP, HAUS6P3, ZNF887P, SLC25A33, CDK1, HAX1, COA4
